# HMG20B (high mobility group 20B)

Organism: Homo sapiens
Source: ChEA3 tissue library, cervix
Content: genes co-expressed with the factor in samples of this tissue

Co-expressed genes (300):
C1QL1, RP13-128O4.3, MFSD12, AC112497.1, MISP, FA2H, CHERP, ARAF, SETD1A, SLC25A6, CDC37, SF3A2, SSTR5, SAMD1, SAMD10, ZNF653, ITPKA, DDX54, FCHO1, ZNF385A, CRIP1, GARIN5A, NR1H2, TTC9B, AMHR2,
EMD, PIERCE1, FKBP8, FBXL16, PRICKLE3, RNF44, PRR14, DNAAF5, CCNO, DMTN, MIF, OTUD5, MATK, HOXC10, SMARCA4, BTBD2, AGPAT2, ORAI1, SERPINF2, CAMSAP3, PEMT, PPME1, MEN1, ATP5MC2, CCDC86,
ELK1, CYBA, ALG3, RAD23A, TCF3, EFNA3, HOXC13, THOP1, RAB40C, BARX1, LRP5, MED25, FZD10, RP11-5A19.5, FAAHP1, LHPP, HSPBP1, ATN1, RTL8A, IGLJCOR18, CCDC124, CRTC2, GRIN2D, GNMT, ARRDC2,
TIMM17B, ANO8, PRKCSH, TEAD4, MAP3K10, DLX4, NOL3, EIF3G, GCHFR, FARSA, RNF208, UBQLN4, ZNRF2P1, TRAP1, TUFM, MRPL4, RPS16, HSD17B1P1, CDK16, SGTA, DUSP9, RP11-565P22.6, PTPN23, EVPLL, ABCD1,
NR2F6, LMTK1, RPAP1, RPL18, DDX41, SYDE1, PELP1, RAVER1, APEX2, ALDOA, MAP1S, PRDX2, PPAN-P2RY11, NOC4L, CSPG5, RBM10, NFKBIL1, OTX1, EIF3B, KCNQ4, TM4SF1, RASGEF1C, KRT83, ZNF768, TLE5,
MCRIP2P1, PLIN3, RP1-4G17.5, EFHD2, MESP1, C1orf226, RP11-5P18.10, BBLN, MBD6, PTBP1, DOK4, ZNF579, EEFSEC, MEF2B, DDA1, DOT1L, SBK2, FAM131C, EEF2, ATXN2L, PPAN, FOXF2, SRM, HK2P1, POLD2,
BLVRB, UCN, GPX1, CARM1, ALDOC, DNAAF3, CDC34, KRI1, CDA, SERPINB6, KRTAP5-1, RAB11B, TOB1, NPRL3, MAP2K7, IDH3G, ULK1, AC068134.10, GADD45GIP1, NOB1, FBRSL1, BCKDK, METTL26, DOHH, ZNF358,
DNAJA3, AC006011.4, EFNA2, VKORC1, OSBP2, CCER2, TAF6, UBE2M, SLC25A39, C1QTNF12, PLK1, LYPD3, XAB2, ECE2, RP11-259G18.1, EXOSC5, DNER, MB, RBM42, ZNF524, LMAN2, SPATC1L, TCEA2, TESC, UBL7,
CCN5, ATP5MF-PTCD1, NLRX1, B4GALT2, SPINDOC, USP21, AKAP8, PDE6G, WBP1LP2, POLR2E, WIZ, CALY, MNX1, P2RY11, GORASP1, B4GALT3, UBAP2L, MED12, C10orf90, CPTP, KCNE5, SMIM10, ZNF672, DHRS7C, PODXL2,
COPE, LY6K, BAG6, MRPL28, SOX18, RAP1GAP, C6orf136, PLPPR2, PGLS, BABAM1, RHOF, TLX3, PRTN3, WIPI2, VEGFB, SUV39H1, LTBR, CRYBB3, MRPL34, RP11-156P1.2, SF3B4, IMPA2, WBP2, ZG16B, BORCS8-MEF2B,
THAP4, PCGF2, UBQLN4P1, SEMA3B, FGD1, TNFRSF1A, PRKAR1B, GATA2, UBL4A, CPNE9, MRPS2, PYCR1, USF2, MRPL43, CTD-2587H24.4, TMEM92, AMH, SIRT6, TMUB1, ARL8A, S1PR4, PRSS21, MRPL12, KCNH4, STX10,
SIN3B, RASIP1, PLP2, RPL8, REPIN1, CAPNS1, KIAA0319, MLF2, ECSIT, PA2G4, RP11-977G19.10, P2RX6P, NDUFB11, OGDH, SHD, HAUS7, PRKCG, MRPL10, PRDX5, U2AF2, EIF2AK1, SLC19A1, GAL, MRPS34, SDF4
